Gene list: myopathy
Species: Homo sapiens
Database: Enrichr library OMIM Expanded
Set type: genes associated with a disease
Resource: http://www.omim.org/downloads

Genes (120):
- NFKB1 (nuclear factor kappa B subunit 1)
- PUS1 (pseudouridine synthase 1)
- GTF2B (general transcription factor IIB)
- CFL2 (cofilin 2)
- OPRD1 (opioid receptor delta 1)
- TSHR (thyroid stimulating hormone receptor)
- HNRNPA1 (heterogeneous nuclear ribonucleoprotein A1)
- COL6A1 (collagen type VI alpha 1 chain)
- BUB1 (BUB1 mitotic checkpoint serine/threonine kinase)
- CREB1 (cAMP responsive element binding protein 1)
- PPP2CA (protein phosphatase 2 catalytic subunit alpha)
- NEB (nebulin)
- NR2F1 (nuclear receptor subfamily 2 group F member 1)
- ARNT (aryl hydrocarbon receptor nuclear translocator)
- AIP (AHR interacting HSP90 co-chaperone)
- DES (desmin)
- CNTN1 (contactin 1)
- ITGA7 (integrin subunit alpha 7)
- CSNK2A1 (casein kinase 2 alpha 1)
- GNE (glucosamine (UDP-N-acetyl)-2-epimerase/N-acetylmannosamine kinase)
- FHL1 (four and a half LIM domains 1)
- AHR (aryl hydrocarbon receptor)
- MYF6 (myogenic factor 6)
- ISCU (iron-sulfur cluster assembly enzyme)
- PNPLA2 (patatin like domain 2, triacylglycerol lipase)
- VMA21 (vacuolar ATPase assembly factor VMA21)
- CTNNB1 (catenin beta 1)
- SMAD1 (SMAD family member 1)
- DRD1 (dopamine receptor D1)
- ARHGEF4 (Rho guanine nucleotide exchange factor 4)
- CDX2 (caudal type homeobox 2)
- HNF1A (HNF1 homeobox A)
- VIPR1 (vasoactive intestinal peptide receptor 1)
- APC (APC regulator of Wnt signaling pathway)
- MTMR14 (myotubularin related protein 14)
- PTPRK (protein tyrosine phosphatase receptor type K)
- CGA (glycoprotein hormones, alpha polypeptide)
- MHB
- HDAC2 (histone deacetylase 2)
- GIPC1 (GIPC PDZ domain containing family member 1)
- MTM1 (myotubularin 1)
- TPM3 (tropomyosin 3)
- ATP2A1 (ATPase sarcoplasmic/endoplasmic reticulum Ca2+ transporting 1)
- ADCY1 (adenylate cyclase 1)
- AKAP13 (A-kinase anchoring protein 13)
- GNAQ (G protein subunit alpha q)
- LHCGR (luteinizing hormone/choriogonadotropin receptor)
- TPM2 (tropomyosin 2)
- CXCR2 (C-X-C motif chemokine receptor 2)
- ADCY5 (adenylate cyclase 5)
- TNNT1 (troponin T1, slow skeletal type)
- MTAP (methylthioadenosine phosphorylase)
- HSP90AA1 (heat shock protein 90 alpha family class A member 1)
- TSHB (thyroid stimulating hormone subunit beta)
- PTPN13 (protein tyrosine phosphatase non-receptor type 13)
- CCND1 (cyclin D1)
- PIK3R1 (phosphoinositide-3-kinase regulatory subunit 1)
- TTN (titin)
- POU2F1 (POU class 2 homeobox 1)
- CEBPA (CCAAT enhancer binding protein alpha)
- PTK2 (protein tyrosine kinase 2)
- PTGIR (prostaglandin I2 receptor)
- MYH7 (myosin heavy chain 7)
- NCOR2 (nuclear receptor corepressor 2)
- EGFR (epidermal growth factor receptor)
- NHERF1 (NHERF family PDZ scaffold protein 1)
- FLNC (filamin C)
- HMGA2 (high mobility group AT-hook 2)
- TFAP2A (transcription factor AP-2 alpha)
- ADRB2 (adrenoceptor beta 2)
- THRA (thyroid hormone receptor alpha)
- MYH2 (myosin heavy chain 2)
- DNM2 (dynamin 2)
- MATR3 (matrin 3)
- PPARA (peroxisome proliferator activated receptor alpha)
- PGAM2 (phosphoglycerate mutase 2)
- CRYAB (crystallin alpha B)
- DRD2 (dopamine receptor D2)
- DYSF (dysferlin)
- ADORA2A (adenosine A2a receptor)
- CRHR1 (corticotropin releasing hormone receptor 1)
- ADCY2 (adenylate cyclase 2)
- BIN1 (bridging integrator 1)
- STAT3 (signal transducer and activator of transcription 3)
- CPT2 (carnitine palmitoyltransferase 2)
- CDK1 (cyclin dependent kinase 1)
- TIA1 (TIA1 cytotoxic granule associated RNA binding protein)
- CTBP1 (C-terminal binding protein 1)
- MEN1 (menin 1)
- LHB (luteinizing hormone subunit beta)
- JAK2 (Janus kinase 2)
- GNAS (GNAS complex locus)
- PLAG1 (PLAG1 zinc finger)
- CFTD2
- MYOT (myotilin)
- JAK1 (Janus kinase 1)
- CAV1 (caveolin 1)
- HNF4A (hepatocyte nuclear factor 4 alpha)
- FUS (FUS DNA/RNA binding protein)
- FOS (Fos proto-oncogene, AP-1 transcription factor subunit)
- GNAI2 (G protein subunit alpha i2)
- COL6A3 (collagen type VI alpha 3 chain)
- IQGAP1 (IQ motif containing GTPase activating protein 1)
- RGS18 (regulator of G protein signaling 18)
- IGF1R (insulin like growth factor 1 receptor)
- PRKACA (protein kinase cAMP-activated catalytic subunit alpha)
- CSNK2A2 (casein kinase 2 alpha 2)
- RYR1 (ryanodine receptor 1)
- COL6A2 (collagen type VI alpha 2 chain)
- KPNA2 (karyopherin subunit alpha 2)
- VCP (valosin containing protein)
- CAV3 (caveolin 3)
- COL9A3 (collagen type IX alpha 3 chain)
- LDB3 (LIM domain binding 3)
- EP300 (EP300 lysine acetyltransferase)
- RELA (RELA proto-oncogene, NF-kB subunit)
- CREBBP (CREB binding lysine acetyltransferase)
- AXIN2 (axin 2)
- HNF1B (HNF1 homeobox B)
- PTPRU (protein tyrosine phosphatase receptor type U)
